Organism: Homo sapiens
Source: GTRD 20.06 (part 7 of 7)
Method: at least one ChIP-seq meta-cluster of the factor in the promoter, -1000 to +100 bp from the transcription start site

Bound genes, continued:
CEND1 SPP1 HMGCR AC087190.2 ENSG00000267519 ADSS1 WASHC2C FOXP4-AS1 SSBP2 MMP17 ENSG00000249673 AC010336.2 MB ZNF341 ZNF569 SELENOW RNF121 ABRACL LOC646665 MMP11 RNF20 ANKRD19P LOC101929305 SMG7-AS1 ATXN2L
SLC23A1 SLAIN1 ATXN7L1 MANBA VPS52 ENSG00000234350 PTGES3P4 B4GAT1 TUBA4A LSS NDUFB2-AS1 KAZALD1-DT IARS1 CEACAM1 ENSG00000229539 ENTPD3-AS1 CBFA2T2 NAGPA-AS1 ZNF232-AS1 ZNF772 AL359232.1 ZNF691 ENSG00000120341 ENSG00000258082 ZNF618
DTX1 MRPL52 ENSG00000272931 PCYOX1L SNAP91 KCNS2 ZNF674-AS1 MIS12 ANTXR1 ENSG00000256276 AL022322.1 ANPEP TSR2 MIR4323 DUT PKMP3 TMEM169 TPM2 DNAH2 EHBP1-AS1 RBFOX2 EFEMP2 RYK HOXB9 SACM1L
RO60 AC087280.2 DYNLL1 ABHD8 BEAN1-AS1 ENSG00000243993 KRTAP5-8 NDUFV1 RB1CC1 LINC01833 KCNK15 C1orf21 FRG1CP ACTA1 EMSY ZNF780A LINC02868 DEPDC1-AS1 ENSG00000272969 ACD AC073508.3 KLF15 ENTPD4 ENSG00000227195 ADHFE1
AL365273.1 POLR2B AP001160.3 TRIL RPL12P8 GFY RALGPS1 SNORA73B TGIF2 C20orf144 SLC35H1 OTC ENSG00000267799 UBXN2B RAN DCUN1D1 PPP1R16A C8orf82 SSBP1 ENSG00000267533 ENSG00000158169 ENSG00000228839 VPS4A IFT88 AHSA2P
LAPTM4A INTS6-AS1 POU2AF3 HLA-DMB NAGA ERBB2 HCK MEGF11 EFCAB7 ENSG00000278922 TRBJ2-5 FAABTP ENSG00000163156 ENSG00000277732 ADAM32 RNF170 AL357078.1 SRP9 PARPBP COPS7A RPL7AP60 GALNT1 CHCHD1 NUP54 RN7SL76P
LOC105374524 ENSG00000261471 ENSG00000229204 ENSG00000273049 NUTM2B-AS1 TPPP3 MMRN2 PKD1L2 SDSL UCMA NSMCE1-DT ACVR2B-AS1 EMBP1 BEX3 SLC25A29 ALPK2 BAZ2B TMPO SNORD13 KDM1A KIAA1328 DNAI1 RNU6-1 SPEN TBC1D3P1-DHX40P1
MEX3B SH2D1B NFIL3 LIMCH1 MAPK1 RNF152 H3C12 DDHD2 CPD TAGLN2 SMAD5 AL136361.1 ENSG00000152926 DDX28 XRCC4 ENSG00000268889 PCDH1 ENSG00000258230 ENSG00000261595 PLAG1 DLG5 AC010735.2 GTF2F2 GAS1RR ENSG00000228512
SERPINB7 MIR132 JRK ATAD1 RPRD1A RRM2 DIO2 CPSF4 SENP8 FOXRED1 ENSG00000280158 PPARGC1B CAPN7 CELF2-AS1 PGAP2 CADM2 MIR27A ZNG1E LYRM9 LIPC STIL SEC61G CBL ENSG00000235042 ZNF572
ACTN4 GPATCH2 ECE1-AS1 GZMM SUGP1 ENSG00000227398 FMN1 GCDH IL12A ENSG00000262304 AL445183.1 AJ003147.2 ITGA4 VPS37C DLEU2 AL391262.1 ENSG00000240040 CIMIP6 RPL3 SNORA63D SOCS2 AIRIM RCN1 ABHD17B CDC123
ABL1 CATSPER4 TMEM62 LOX COCH RAPGEF2 ENSG00000270562 ENSG00000228782 AMOT ACTL11P CPXM1 TNFRSF1A ENSG00000214439 CTDSPL IFFO2 XYLT1 ENSG00000242150 ENSG00000247199 NUCB1 DCHS1 USP40 MIAT ENSG00000258125 TMED8 ZC4H2
CAPN2 NAPB TOX3 NOSTRIN ENSG00000276805 KCTD1 STX4 FAM86B3P GNA14 CDC73 ZNF696 SNRPA1 AC090970.2 RPL5P33 HRK HELT SCO1 ARMH3 PCGF6 ENSG00000283321 LINC01703 FAT3 CTBP1 ITIH3 RPL7AP8
ENSG00000267750 TMSB15A ENSG00000256591 ENSG00000236153 LIPA USF2 SLC17A7 CD8B2 LOC100422497 ARHGAP27P1-BPTFP1-KPNA2P3 LOC100130612 DGKI CDC40 EVC2 LOC100288073 NRP2 RNU1-1 POLR2J2-UPK3BL1 MRPS31 ABHD12 AL691403.2 PIGP AC011005.4 ST7-AS2 PGM3
ENSG00000245385 LINC02693 CDC25C LINC01140 PRKY PPP1CC CDHR3 ENSG00000260018 ENSG00000233871 EBLN3P CSMD3 ALAS1 NPHS1 ZNF845 SAP30L-AS1 RND1 ENSG00000277192 PALM2AKAP2-AS1 FBN1 ENSG00000234713 TBCC ENSG00000256963 CES2 ZBTB21 LINC03065
ZNF79 PPID OTULINL ENSG00000228835 ENSG00000235371 PPP6R3 ARHGAP9 POLD4 NDUFAF3 ENSG00000244627 AC011500.3 ENSG00000269800 FBN3 CHDH IFIT1 ENSG00000250061 LINC00642 PRKAB1-AS1 SLC1A2 AL691432.2 TMEM254 P2RX1 UTY NAGLU SLC17A9
CCDC138 ENSG00000282199 RWDD3-DT PGAP6 AC079801.1 PRICKLE2-DT PLIN1 AGAP3 LTAP1 PTBP3 POMC LINC01252 SLCO1B3 SLITRK3 PLCXD1 UFD1-AS1 LENG9 EMSY-DT ELOC IP6K1 CCDC198 BTN3A2 SEPTIN8 BLTP3B-DT PPIEL
LIPH BTK AC026803.2 ENSG00000196741 SLC32A1 DNAAF8 ARK2N TSPYL4 TUBE1 LINC02043 ENSG00000258197 JADE3 ENSG00000256540 AICDA PRKACB SIM1 RPUSD4 CHST13 STX5-DT FCGR2A ITGB8-AS1 ENSG00000274775 FBXO32 FHIP1B DANT2
FNDC5 STAP1 DYNLT2 NEK1 PDGFRA ENSG00000283224 SCAMP1-AS1 ENSG00000179082 AP004609.3 AC108025.1 ENSG00000261147 MAP3K13 CCDC42 ENSG00000276089 MGP FAM9B INSYN2A CLCNKA AC104472.1 ENSG00000228703 SUN1 TPM1 ENSG00000270419 COMMD3-BMI1 HOXB3
LINC01684 RAB2B ZNF461 SHB CHMP1A AL031587.2 GADL1 CD63-AS1 TPSP1 NEK7 AKIRIN2 ZNF37BP RASGRP2 SAMD13 MCRIP2 UXT PROX1-AS1 ZNF821 ENSG00000272679 ZNF77 ZNF30 CHORDC1 SNRPA PTENP1 SACK1D
PPFIBP1 DDN TBC1D25 MIR5689HG ATF4 THBS2 LYPLA1 KCNJ4 ZNF771 DYRK4 EDF1 FAM120AOS KCNIP1 HEYL ENSG00000236394 PPIH ELL3 NAMPT-AS1 TTF1 CAMSAP2 UACA CCN1 AC087289.2 PEX16 ARL11
MIR5787 ABCD4 DNAJC3 ZNF738 PIGT CARMIL3 PRKD1 ABI1 ESPNL MYL9 H3-3A TAS1R1 NAT10 MIR5684 FOXO3 ENSG00000220804 MIR6076 CBFA2T3 CACNA1B GTPBP4 PAPPA THOC3 ENSG00000255533 ZFTA AC007375.3
LOC101927702 AP006547.1 KIAA1191 UHRF1 ENSG00000260899 NTSR2 DYNC1I2 AC012508.2 TAS2R5 TRH ENSG00000273025 RPS10-NUDT3 PAXIP1-DT KCNA1 TMEM72-AS1 MIR4665 SKAP2 FOXF1 PPFIA2 MLKL ARHGAP18 RWDD3 MIR1258 MROH1 COA5
TBC1D16 TNFAIP8 PPIB CYP2U1-AS1 CFAP119 ANKRD20A3P SLC27A1 ARHGEF2 FCMR PMF1 CENPN C3P1 LOC105379109 U2SURP RN7SL685P RNVU1-14 TMEM185A RBM3 ENSG00000256128 ENSG00000267395 GSG1L PRXL2B SLC5A1 NEPRO-AS1 CYB5D2
TMEM68 EDA ZNF136 MAP7D1 ENSG00000281938 CFAP92 SH2D7 AACS IP6K2 VHL TRABD-AS1 SDF2 ENSG00000275756 LRBA HIST1H3C MIR3619 VSIR HMGCL CCDC157 SMIM10L1 TSR1 RFT1 GRIP1 ENSG00000254067 RNA5SP417
MGAT4B PANX1 AQP9 AC027801.1 LARGE1 FAM184B LIX1L-AS1 UGT2B15 PGAP3 RPL23AP81 ENSG00000245904 OLFML3 RGS12 YARS2 APEH EIF2B3 AL021707.1 TPRKB SBK3 GMNN TRGV4 GPLD1 LINC01947 ZNF407-AS1 LINC00908
KMT5A ARHGEF25 AC003070.1 CDO1 IFITM3 EGR4 SPTSSA AL356414.1 ENSG00000252211 AC013565.3 RNU6-781P PMPCB ADORA2A-AS1 TASP1 TAGAP-AS1 ENSG00000226644 ZFP30 CACNG1 CMTM8 KIT CDK6 LINC02167 ENSG00000281620 MIR6769A AKAP8L
JADE1 ENSG00000255054 KCNJ3 ST8SIA5-DT LOC105371993 CLASP2 WEE2-AS1 LOC124904544 IRF4 C2CD5 ZNF669 IGHD4-17 EXTL1 ZBTB20-AS1 NANS XPNPEP1 TLR1 HSPA2-AS1 RNU7-182P ENSG00000272933 FMR1 RNF10 HNRNPR AC138028.3 AC005523.2
ENSG00000258674 ESR1 SBF1P1 LINC00863 ACTR3-AS1 SLITRK1 PSMA8 FAM32A WRN ENSG00000188185 ARHGEF17-AS1 LPGAT1 ENSG00000258982 ENSG00000255725 FSTL5 PARP1 STOX1 AASDH ZNF582-DT AL118522.1 ENSG00000236355 MIR4777 F2RL1 ENSG00000260249 SPECC1
MED13 AL356310.1 TNKS KHDRBS2 ENSG00000233975 CHFR CST3 SNORD15A SUMF2 DNAJC3-DT HDAC4-AS1 BICC1 RNF135 ENSG00000240338 GRM7 ZC3H11A CYB5A UGGT1 SRA1 AC093523.1 ENSG00000259755 SGMS1 SPDYA ENSG00000266824 PTTG1
VTRNA2-1 HM13 MIR3680-2 LOC107985532 TMEM160 CNOT1 AAAS SPATA41 ZNF317 ZNF678 LIF-AS2 ARIH1 RPL21P59 SPRY2 ADI1 MIS18A LOC101927825 C1QL1 AC022916.1 CCNC RUFY4 ENSG00000235010 PTPRG LPAR1 ZNF397
DNMT3B CTPS1 ENSG00000213174 ZNF844 UGGT2 ZNF436-AS1 MAP4 TTC23L-AS1 MIA3 CRELD2 PEX39 ZNF226 CEP192 FRMD6-AS1 TTI2 PRKCZ AL121928.1 USP18 AKAP2 SLC39A13 ENSG00000256164 ENSG00000227198 SRGAP1 PPP1R12C CASP8AP2
RNU2-63P C10orf67 HJV COBL LINC00471 SLC61A1 BPTF MDK ENSG00000223745 OSGEPL1 ENSG00000259953 HYKK ZNF394 FAAP20 ENSG00000267689 MT1M MAP7D2 GNB5 FAM120C PXN-AS1 UPK2 ZFHX3 POLR2G CHERP ENSG00000260776
ENSG00000272053 RASGRP3 LY6G5C ENSG00000254271 RNU4-60P NHLRC3 LAMA1 DCP1B ENSG00000277599 PPP1R8 ENSG00000225905 LOC124900449 PLS3 ARNT ENSG00000224040 CHST14 AGL APBA1 CERS2 ENSG00000247317 HP1BP3 NMNAT3 EPM2A-DT ERI1 ZNF581
MLF1-DT ANKRD18B RNF157-AS1 MGAT4C ALG11 TMEM97 PRH1 ARL1 MARK1 FIZ1 Z99943.1 NDST3 ENSG00000244510 VPS28 AC104985.2 ENSG00000267472 TIE1 ACVR2B A1BG-AS1 SLC40A1 NDUFB11 RAD51-AS1 RADX NPC1L1 XKR7
NGLY1 ENSG00000229947 WDHD1 GJD3 APOBR CCDC62 NCAPD3 TEX14 AC008655.2 BEND5 MCM10 ZNF767P RPF2 MIATNB PPP4C LARS1 SNHG18 ENSG00000206417 ENSG00000254223 HLF ZSCAN22 LRRC2 PNN-AS1 TAB2 FADD
NPTX2 RPL32 ENSG00000224786 ENSG00000278881 AFF1 MRGBP PSMF1 ZNF630 ZNF354C PTPN4 SLC31A1 ZNF843 RGS16 SOX1 TTLL13 RNASET2 PRIMPOL SRP72P2 MAP3K21 HS6ST1 PGP KDM3A ENSG00000267188 INTS4 CEP97
POLR2L IGFBP4 DKK2-AS2 ENSG00000260774 SOX9-AS1 CPEB3 AC136475.5 SNCAIP MIR3912 VEZF1 EIPR1 PCDHB14 LMO4 TRIM6 DNAAF11 BHMT2 LYPD3 AUTS2 KRT9 FERMT3 SLC22A16 ZFP3-DT ATP8B2 TDRD10 METTL27
KRT18P55 FEZF1-AS1 ISCU TRABD2B PRR5 H3P41 PLEKHA5 OPLAH AP003419.2 ELANE PEBP1 TERB1 PERP GABRA1 ZMAT2 ACVR1 P4HA3 LOC100506474 ENSG00000251550 SERPINA10 THAP7-AS1 LSM5 ADAMTS4 PARP9 NYAP2
PPP2R2D H2AC15 TENM4 TOX ENSG00000259685 AC233992.1 BASP1 C2CD4A MOGAT3 IFITM1 AC040977.1 CTSV AHSA1 LDHC DAB2IP INTS2 RNA5SP283 RAB6D AMPH MIR1289-1 LOC101929566 RNPC3 RPL23AP21 ERMN LRRK2
COQ7 ZMYM2 UBE2S LCT-AS1 SHLD1 RN7SL154P ZNF32 MAP2K3 ENSG00000259236 ABCG4 RNU4-41P COL20A1 LINC01523 KIF26A ENSG00000261242 RUVBL2 GPA33 PTDSS2 MCC IL11RA CDC20-DT CARD16 NFAM1 ADD3-AS1 ATG4B
MIR6892 MIR4757 PZP ZNF280C NOD1 VIM LOC105374796 SCN2A MERTK ENSG00000280277 SNRPF HOXC-AS2 WDR55 STRIP1 ENSG00000241353 AC024361.3 NPR3 AC062015.1 GPR27 BIRC6 GNG2 AP3B1 MED10 ENSG00000178636 ENSG00000251396
ALS2CL ZC3H12A STK26 ENSG00000235316 LYPLAL1-DT IFT27 KITLG ATP6V1D MIR596 PCSK1N FAM47E-STBD1 FAM157A ATP6V0CP3 AC092431.1 EIF2B5 MIR4309 ALAD ELK3 KCNH4 INKA1 PPFIA3 PPAN-P2RY11 CFAP52 MYT1L ENSG00000240777
LOC124907890 GNGT2 SNX15 ENSG00000267265 GPR19 POTEF TMC5 MIR4536-1 AC119396.1 ENSG00000215478 SERINC3 TTC28-AS1 ENSG00000251450 UBE2J1 IGLVI-70 ZFP36L2 DYNLT4 LMNTD2-AS1 SEMA3B NF1 PRCP PIP4K2A LOC105274304 ENSG00000246982 LINC02583
XPO7 AC011676.4 AGPAT1 FGF2 BMPR1B ATP10D KIAA1549 OTX1 ABCB4 CHST11 ENSG00000280035 AC009107.1 TMEFF1 ZNF475 IL17C BCL11B MAD1L1 MBP MRPS33 AC097639.1 ATG101 SPC25 SIM2 PLXNA4 ENSG00000260488
API5 CLTCL1 TTC33 AL731577.2 PRR29 PPIL1 AC000403.1 ALG1L9P SERAC1 POLR3E Z94721.1 PRSS30P DUSP10 CNTNAP1 NFATC3 SLITRK6 MIF4GD-DT ENSG00000273015 LIN7B STN1 MEOX2 LINC02846 AP000692.2 AC023137.1 HEATR4
CENATAC DCAF13 ENSG00000226668 ACP7 MSRB1 CHTF8 CALN1 ENSG00000272721 GLYAT ENSG00000259346 OLFML2B GTF2H3 PIMREG AKAP12 GTF2B ATM ENSG00000256943 CYP27A1 BANK1 SEPTIN7P9 ENSG00000276949 SYT3 A2M-AS1 CUL2 BAIAP2L2
PRKX TGOLN2 ENSG00000283580 GAS2 LOC101926948 TMEM64 TUBGCP2 MIR4466 AL137060.3 NKX6-2 C19orf73 ZNF300P1 LNPEP DHRS4 CNTFR-AS1 IKZF5 AC114956.3 INPP4B AC022113.1 AC099552.3 MIS18BP1 AL592166.1 PLEKHG4 RCOR2 MTMR10
MAP4K3-DT AC010223.1 TNNI2 MRPS30 RCN2 ASCL5 IFT81 CFAP298-TCP10L CALML4 AL132711.1 SOX11 FANCI TRIM24 OLIG2 YME1L1 DOK7 AANAT ENSG00000259349 SERPINE1 SDCCAG8 SDHB LINC01843 ENSG00000260735 RAD9B ZNF230
CTSC AC008878.4 CENPBD1P FAM221B LOC124906712 FOXB1 SLC43A1 GPC3 LRRC47 PNISR MACIR RIOK3 SULT6B1 MSH5 SCAI LINC02749 CCL16 ZBTB42 INPPL1 AL358933.1 SLC16A14 CALY SEMA6A TMEM70 ETFB
APOA2 CLDN1 PFDN4 ADAMTS12 TBKBP1 TIGD3 ADGRE5 ENSG00000279044 PPP3CC GH2 CELSR2 HOXC6 MFSD6 CASTOR3P HERPUD2-AS1 ENSG00000270598 MFSD8 CSNK1D MKRN2 OSTC SLC68A1 EIF4G3 MT-TL2 ZNF195 ENSG00000254454
SLFN11 SLC1A4 CPSF7 FGF10-AS1 PLS3-AS1 FGF21 IFRD2 SAMD3 AC079313.2 FBXL17 C14orf180 AP001434.1 ENSG00000259826 ENSG00000253618 LOC124904917 ENSG00000231770 ZCCHC8 WDR36 HEMK1 AC008676.1 NUTM2A-AS1 HARBI1 IQCB1 AL391497.1 EDEM3
CDC42BPG SVIP POLD3 SLF2 HSD17B8 RETREG2 ENSG00000259970 NUDT1 AKAIN1 AC008875.1 ETF1 ENSG00000259316 RNF26 UFL1 PRR3 LINC01194 CST6 ENSG00000214265 RN7SL484P ENSG00000226054 AC020765.2 CSNK2A2 DPP4 CHST15 ZNF121
CCDC90B LACTB GPR83 EOMES KBTBD11 ENSG00000274269 RNU2-4P SNX10 FBXL20 FAM3B TP53I13 LOC124904522 ENSG00000233806 AP005273.1 ENSG00000257800 CIAO3 STX18-AS1 ENSG00000215158 AC092120.1 USP2 CCDC107 KDR AC090527.3 AC092118.2 AF127936.1
TMEM268 RANBP1 CCRL2 ENSG00000244239 HCP5 LTBR ENSG00000261549 SLC41A3-AS1 GSTM5 YPEL5 MIR8078 PCDHAC1 NAT8 PTPN1 UCP1 FAM3A LINC02958 RBBP8NL ENSG00000271714 ATP6V0E1 AVL9 GAB1 PTRH2 PPAT PRKDC
PRKAR2B MRPS25 CACNA2D4 PITX1-AS1 ZG16B RNF113A TMEM147-AS1 SKI QTRT1 PAGR1 BIN3 DNASE1 ENSG00000225194 PEG3 PTPRZ1 ENSG00000266885 ENSG00000223725 H4C3 LINC03057 BSPRY HPX TRMT11 PGRMC2 ETV1 NPDC1
ENSG00000230626 PTTG1IP MUC5B SYNRG UBP1 P2RX4 WDR54 ZFP62 EML3 NR2F1 HMG20A MAP1LC3B MARCHF1 CIT TRPM3 NEK6 ACER3 NCSTN DNAH3 ZNF418 XPA DDX47 ELOA H3C13 SYS1
ZFTRAF1 ENSG00000231208 ENSG00000225513 FLNB AKT1 TRAJ7 MAST4 LRRC27 TOR4A SLC47A1 PTGR3 MTCH2 P2RY11 SNX33 ENSG00000226954 DBR1 MRGPRE PPFIA1 PSMG3 WNT4 ENSG00000255136 ZNF548 PAPOLA CXCL8 MLLT3
ENSG00000231079 ENSG00000233695 PIK3R3 ITGB2 ENSG00000281126 IL13 LOC101927344 CEBPA ENSG00000233313 ERBB3 AGGF1 AC074194.1 OPRM1 ADGRG7 LYL1 MIR6765 PDZRN4 CZIB-DT AC120498.10 BICDL2 PCED1A ZDHHC16 AP1G2 LIAS ABLIM3
AC010542.5 ENSG00000119812 RPN1 DERL1 AC004160.1 SMIM1 PRPF38B FXYD7 VN1R106P ENSG00000173366 GATAD1 ENSG00000275613 SLC49A4 CCT7 PON2 DCLRE1B GHRLOS ENSG00000219926 SBNO1-AS1 MIR5189 ENSG00000249334 EPHX1 EGFL7 PLCL1 CAGE1
ENSG00000231728 POP5 NUDT17 SFXN1 CD151 RHBDF1 RNF182 ENSG00000260870 SCRN1 IL20RB H2AC17 BTNL12P STK3 FAM43B DDX11L17 TUBG1 ENSG00000239392 PSORS1C1 LENG1 ABCA8 RHOT2 RNF187 CCDC183-AS1 FCHO2 DENND3-AS1
LOC101929297 RPL13 ENSG00000245694 UQCRC1 TCF24 HDAC1 AC093585.1 AC018553.2 NAA25 H3C4 ASAP1 MT-TM FBXO44 SHISA7 LSM6 SEC11A TLCD4-RWDD3 SGPP1 ABAT SRP68 LINC02492 DYNC1H1 ENSG00000276087 TRMT61B DIO1
MYO1H ZFP36L1 ST3GAL6 ZNF267 UQCC2 DBN1 RNU6-1055P ENSG00000224157 FREM2 CA7 ENSG00000249494 RAB25 PUM3 CBX5 DENND6A-DT NOTUM GLB1L3 FUBP1 SLFN13 RIPPLY3 RGS9 BMPR2 ENSG00000272455 ENSG00000260778 ENSG00000233203
ENSG00000269622 TNFRSF10B-AS1 SNORD32A BRAT1 FOXE1 ENSG00000260103 STEAP2-AS1 ST8SIA6 ZBED3 ZNHIT3 SIDT2 ERVMER34-1 VEPH1 GUSBP11 BMP6 AC068831.6 USP47 LINC02280 ENSG00000236658 AC137834.2 THAP3P1 ENSG00000232882 FOXN3 ENSG00000236514 SLC35D2
ZNF814 ENSG00000259425 ANTKMT ADAMTS3 CCDC110 MTHFD2L POFUT2 TAF2 ENSG00000279243 TTC9-DT SLC8A3 MED30 HOXC4 NPRL3 ENSG00000203321 LAT COMMD6 SH3GL2 PMS1 ENSG00000257060 MRM2 CWF19L2 ZBTB7B IL2RG ZNF426-DT
KIAA0930 LRATD2 BTBD2 SYAP1 AP4B1 TRAP1 CSRP1-AS1 TAPBP FOXO1B DNAJB2 AL161729.2 DEGS2 ETFA RPUSD3 ATP5F1C ASPM RACK1 YIPF1 TJP1 MAP3K9-DT B4GALT1 AC009309.1 MED28-DT MPST ENSG00000244561
LINC02762 AL356218.1 ENSG00000233170 SDAD1 GAS2L1 PTGES UTS2B PSMB9 ZNF554 AL161729.1 NME6 HINT3 GPR162 RPS25 NFYB ENSG00000198454 SHD LOC124900536 LOC102724594 AMD1 CMTR1 GNAO1-DT CCT5 ITGA9-AS1 MIR155HG
HYLS1 ENSG00000279593 CFAP161 IDH2 ZNF91 AL512625.2 CHMP6 ZNF506 ABTB1 NEMP2 S100PBP PRDX2 TF SFRP4 AL022341.2 OXLD1 NHEJ1 ALS2 NMRK1 ELOVL4 ENSG00000220204 UNC5B-AS1 TLN1 EPHX4 ENOX1
CRTC2 CRIP3 ENSG00000214330 CR1 DNAH6 CROCCP2 ACOT8 ENSG00000234043 LOC100422526 NID2 FCHO1 ITGB7 TRMT112 RAF1 RAB28 COL4A6 MYL3 LTO1 SMG5 FLJ46284 GALP SP140L UBE2D4 CDC6 LVRN
S100A4 C15orf61 EIF1AY TGS1 LINC01978 SPMIP8 ETV5 C3orf38 WBP2NL H2AC21 ABHD10 RAB27B GPRASP1 TOP1MT RPP21 IL19 NR4A3 BTC AC003965.2 NF2 ENSG00000265460 THOC7-AS1 ENSG00000259522 FKTN-AS1 CEP57
NKX1-2 DHX36 CAMK2G HERC4 LOC105370921 C17orf67 ARF5 NEUROG3 SLC35E2B H2BC11 SEZ6L2 LINC01456 SCML4 ECI2 SFRP5 TMEM220-AS1 RAB3IP-DT ENSG00000260342 ENSG00000278045 PTPN3 TTC32 TSTD3 ENSG00000248817 TFAP2C HELZ
LINC01251 INSIG2 ENSG00000273485 LOC105375448 TERF1 PCDHGC4 MYCBPAP APOL4 KRTAP10-6 POLR3A AKR1C2 RARRES2P10 CCDC136 ARFGAP1 TMEM229A ALG1 PEMT FAM86B1 ENSG00000100101 TMA7B GJD2 CCDC154 RABGAP1L-DT ENSG00000262583 ACVRL1
ERCC6L2-AS1 GK5 PGAM2 AC090023.2 AC005486.1 LINC02891 REST TOP2B SLCO5A1-AS1 LINC00687 NXPH3 BOLA3 METTL18 RN7SL337P ELOB GMPR AC106028.4 NT5DC1 LINC00479 SENP2 C1orf159 AHCY ENSG00000267477 FOXRED2 MED21
AL035427.1 ENSG00000256594 METTL24 AL357033.1 GPR63 AC078852.1 MFSD2B ANO6 AL356481.3 TIMP2 MIR2681 DOCK1 ENSG00000260729 BLVRBP1 MVB12A LAMB2 GDAP1 ZMIZ1-AS1 TRAF2 CFAP36 TEX55 ELOVL3 SLC35F5 PRKAG1 UAP1
AC113347.4 TRIM47 RAB3GAP1 RIMKLA AL590714.1 CIITA MT1X ENSG00000224911 SNORA78 ENSG00000256073 LINC00667 AC100827.4 NYAP1 CFAP43 HEMGN SLC6A8 SRGAP2 RPS15 MIR146B SENP7 TPM3 MRPL14 NDUFAB1 ENSG00000230091 SLC22A17
PGPEP1 ACADS ABCA11P ACACB ENSG00000266933 IST1 ZNF626 MTX1 PRDX5 ENSG00000264589 TRPV4 LRRC23 CTCF AFF4-DT CCL5 TUSC3 STX5 AC138932.5 ZMYND15 HAS1 MGAT1 PRPF8 TRNAU1AP ZDHHC2 IDH3G
EXOSC6 ENSG00000215067 CHCHD2 ZAR1L LOC124904695 ICE2 PXN ENSG00000228327 TIFAB-AS1 TMEM184B-AS1 PPP2R1A MAGI2 CAV2 IFFO1 AC006157.1 THOC1 GUSBP1 GEN1 HOXD4 HTR7P1 FERRY3 TRIM2 ATIC ENSG00000232504 EXOC1
ITPKA IDS AL365436.2 ARHGEF12 AC211476.2 CCDC18 HMGA1 LNX1 SLC35F3 NAPSB EIF3L ENSG00000282870 ENSG00000249996 FMNL1 NRROS AC007384.1 CLEC4C MATCAP2 UBE4A AC098820.3 CRYZ SERPINI1 ST3GAL4 RGS4 MSANTD4
SPPL3 DCPS CLSTN1 TP53TG5 PPM1E ENSG00000249421 MSC PEX2 LATS1 PLGLB2 CCDC86 CD38 TFAM ERH CMAHP CDCP1 HOXA11-AS SLC30A9 SLC48A1 OPHN1 LOC101929408 ENSG00000226641 RNA5SP481 ENSG00000279237 ELMO2
APP ENSG00000279742 BICRAL BCAR1 ENSG00000229862 XKR8 ITK HECTD2 GFOD1 BCAT1 TBC1D19 AL365295.1 BACE1 SIPA1L1 AC005256.1 ENSG00000255439 DMWD ENSG00000279791 NEGR1 AC134043.2 PTHLH TBCD PNMA8C RPL21 RNF32
ARHGEF2-AS2 PRND GLMP ENSG00000141858 PPFIBP2 TTL PCOLCE2 MAFG-AS1 GLRX5 PYGO1 EXOC3L1 GNPNAT1 SCFD1 AC131934.1 PDCL3 B3GALNT2 PDP2 CHD9NB AC005262.2 ENSG00000186543 ENSG00000169093 ENSG00000254855 NLK SLC25A40 CSF1
AC018680.1 TMEM154 LINC02901 FXYD5 ENSG00000276784 ENSG00000234690 GPX7 NSL1 RPH3AL ZNF507 PRKCQ LY6K CDK11A PBRM1 BLNK LRRCC1 TBL1X HNRNPH2 ENSG00000276958 PIGO-AS1 ENSG00000280852 MRPL58 MTUS1-DT SPRY1 DNER
MTFR2 DVL2 LRRC75A AC001226.1 ENSG00000272657 AL157904.1 ENSG00000259635 AC147651.3 UNC93B6 TNFRSF14 CLVS2 EPB41L4B GSK3B RNF2 SNX30 MCEMP1 KNSTRN ENSG00000269352 DHX58 TMEM120A AL592494.2 SMIM30 PRELID3A PGBD4 CMTM4
AGAP2 NES LTN1 ZNF165 SLC30A6-DT CFAP65 CAST ENSG00000263126 DNTTIP2 PPP2R5D XRCC2 ENSG00000258691 MDM2 ENSG00000269476 AC114803.1 TMEM178A NIT1 USP13 RPGRIP1L ENSG00000253917 MVB12B SRGAP3-AS3 SMDT1 KLF16 JMJD6
AC142472.1 SMAD9 SMPD4 CHLSN PRIMA1 PDXP-DT ANP32BP1 CABLES2 SLC39A11 UBE2M PPP2R2A RPRML VEZT ZNF521 KLHL9 AC016257.1 SAXO1 NGF ENSG00000176659 USP43 GSDMC ENSG00000235159 SLC16A3 THAP5 DEMA1
ATF7IP2 SLC39A9 KLC3 TMPOP2 PCDHGB6 TNFSF10 CYP4F11 GPBP1L1 MIR661 AP001107.2 AC117473.1 BCL2L13 MBOAT2 TLE5 PGLS-DT DUSP28 ZNF395 PAK1IP1 POLDIP2 PSMD7-DT SNX27 SMARCAL1 GCHFR RAB40B LINC00665
AC016396.2 IRF2 ENSG00000227262 AGFG2 FAM86C1P SLC35A5 ALYREF FBXL8 CPOX DCLRE1C AP001267.2 TECR RNF130 SDCBP2-AS1 CD4 NCOA1 PPWD1 EXOSC5 MAP4K3 ATOH1 IGHJ4 ENSG00000283430 SLC9A9 RASGEF1A AL591167.1
TSPAN10 MARCHF9 NEUROD4 RHBDL2 NT5C SRD5A2 SLC29A2 BICRA-AS2 FAM66B ATP13A4 FZD6 SUCLA2-AS1 ENSG00000183514 PPP1R36 ATP2A1 RXRA CYP3A4 LOC124900430 PTGER3 ENSG00000186184 IRAK1 AP001363.1 LOC115308161 TANK CD276
STK38L ANKRD36B ACP6 ENSG00000273961 SRPK1 C11orf91 LINC01446 PLK3 PDE8B NOL9 AFAP1 LZTFL1 RIOK2 SDC3 FNDC3A NEUROG2-AS1 CNST ENSG00000269145 RN7SL688P NRARP ST7-OT4 RBMX ZDHHC1 KIAA1586 RUFY1
HUS1B HUWE1 ENSG00000242814 ASTL XBP1 ENSG00000273129 COPA ENSG00000280440 ENSG00000278531 HAT1 TEKT4 FXYD6 AC008438.2 C6orf89 MORN4 CIBAR2 BAP1 CAPN12 ENSG00000224092 CCDC85C VPS4B H4C11 NTHL1 PDZD8 COPG2
GCAWKR PLXNB3 RPL9P24 AC123595.2 CINP MUS81 PRR23A PPM1F ARF1 TBC1D10B MICOS10 LATS2 ENSG00000258569 NEK8 MT-RNR1 SDHAP3 ENSG00000256100 RAB15 LINC01285 BPNT1 USP20 LOC100419293 ZNF593 OGFOD2 TM7SF3
KLF8 MYG1 MIR4655 ENSG00000280194 UQCRBP2 LRRC26 ZFAND6 ENSG00000224321 RNU6-1238P RAPGEF4 ENSG00000282381 RN7SL181P RFX2 ZMPSTE24 ADGRA3P1 SBDSP1 PPT2 MMEL1 RNF111 STIM2 AC015871.4 ZXDC ENSG00000254680 ALG8 H2BC8
INTS6L-AS1 AC027514.1 MIEF2 CECR2 LOC124903931 CHCHD6 STK16 LANCL2 HID1 AGPAT5 KLHDC7A TRIP13 PNPLA6 MIR203B IPO9-AS1 ZMAT3 AC100830.3 MYNN AMN ATF6-DT USH1C NDST2 DLGAP1 BUD23 AMPD2
ESYT3 ZSWIM8-AS1 CHAC2 BNC2 PDE3A SLC41A3 OXER1 AL391069.3 ZNF610 CYB561D1 ELP5 LSM7 FAM180B AC019254.1 ENSG00000254554 SNORD55 AC100823.1 AARSD1 RASGEF1C ADCY7 RGS1 ASB16-AS1 SLC9A6 ALX1 TUSC2
KLF2-DT NFU1 RAB4A-AS1 TCERG1 ZNF621 LINC02328 SYNGR3 AARS1 RPRM CCDC83 ZNF790 POLR2C RBM22 LOH12CR2 RPLP0P2 FSTL1 TM4SF4 ENSG00000258290 LOC124904642 RBPJ NAGPA ABCA6 TESPA1 CROCCP3 GMFB
BRD8 NPC1 NDUFA11 AC008763.1 PMAIP1 ENSG00000279799 MYC ILF3 ECT2 SHE SELENOF SLC25A38 GCA SPATS2L TGFA ROR1-AS1 NUCB2 RPL35P10 ENSG00000228956 KIAA2012 BISPR TRUB1 HTRA1 SALL2 TCOF1
SLAMF6 RUSC1-AS1 PRPSAP1 PCBD2 AL365356.1 ENSG00000229407 MIR4434 EMX2OS NEDD1 FOSB HLCS-AS1 ENSG00000176912 OPRK1 LPAR6 MINDY1 AC080129.1 ADAMTS7 CAMLG SH3D19 PBK BIRC7 LOC124909376 SYT1 CCNO-DT VWA8
IER3IP1 RPS6KL1 ACOT7 AC015631.1 LYSMD3 B3GNT8 PLD2 LRRTM1 ZNF250 ZNF160 ENSG00000238049 POLR3F FERMT2 PHYHIPL MTCL2 EML6 MACC1 R3HDM1 SMARCAD1-DT SNHG28 KDM4C AC006483.2 RELT FDX1 DGKG
SUPT3H PPP2R5A DGCR2 ENSG00000261575 PPP1R14C ENSG00000279640 LINC00487 AC130343.2 ENSG00000269118 EDRF1 GRWD1 LOC100128610 ZMYND11 CCDC34 RPS10P26 UBE3A WDR11 ENSG00000240006 NUMBL ENSG00000223935 AL117332.1 SLC28A1 ENSG00000227438 DEDD2 NEO1
TXNDC5 FKBP1B GPRASP2 TFAP2E-AS1 BCL6B HOXB4 MYEOV SKOR2 LOC124905119 CCDC175 LOC101927413 EMC7 BACC1 ZNF627 SRM ENSG00000231294 ADGRA2 VPS29 MILR1 FGFRL1 YTHDC2 KLF2P2 MXRA8 CYP4F2 MARCHF8
ENSG00000253330 BBS5 BAZ1A KRTAP13-3 CHST2 RAB20 C6orf58 UBE2Q1 TPD52L1 ENSG00000231313 TBC1D31 SPRED3 GRAMD1A PNPO PLEKHA8 GPM6A SSX1 CDKN2B-AS1 SOX6 TBX18 LINC02321 SYNGR2 LOC107985101 SASH3 F2R
GET4 FARP1 CKLF-CMTM1 RUNDC3B AP003680.1 MIR4512 ZNF557 PELI2 ENSG00000253428 VAMP1 ZNF419 JAK1 ETFRF1 FAM174A-DT STPG1 RBM42 CIMIP2C CCDC47 AC009852.1 EXOG MAP6D1 AL360270.3 WDR81 COQ8B MEG3
MIR5091 EPO ENSG00000253429 PKP1 ENSG00000235151 CDK20 POP4 SEMA3F ENSG00000279198 GUCY1A2 LYSMD1 ELMOD1 DIAPH2 SEPTIN7P11 CBX3P2 TUBGCP5 R3HDM4 MARK3 PRRG4 POLR1E DHX16 PPP1R35-AS1 RNU6-7 FAM169A ENSG00000259577
RASAL1 ENSG00000279609 RPL31P49 ENSG00000223635 CCNL1 TMEM237 MROH6 DGKD ENSG00000241907 PRDM14 ANKIB1 MTHFD1 SCARB2 UGT1A9 AL590787.1 BAIAP2-DT TUBA1A SLC6A15 GPBP1 PARN MAEA LOC101928965 ENTPD2 COLCA1 SARS1
BLZF1 MMP2 DHX35 PKDCC GPSM1 FER HEPH ZNF442 RPS19 CEP72 TLK2 ALDH7A1 AC010976.1 LOC441239 CD300LD AFMID ENSG00000224466 KIF3C TRIM69 ENSG00000196295 ZDHHC20P2 SYCP1 LINC02733 ZDHHC7 UBE2D2
ARID3A PIP5K1A TMEM120B PITX1 MAPK8IP2 FBXL18 ZNF334 LOC105370103 EIF6 SEMA3C SNAPC3 INIP FKBP5 HAS2-AS1 SORBS2 METTL3 TMEM253 PDXDC2P LCTL IFT56 ITPKC GPER1 AC020551.1 LOC107984851 SCG5
CPNE2 USP7 AC137630.3 GOLGA8A KIAA1614 TTC16 UVSSA DLST SH3BP2 SECTM1 LOC124900217 MAML2 CACTIN-AS1 GMEB2 SIGIRR NME7 MTMR3 AL139424.1 ENSG00000242073 RN7SKP11 MIR194-1 FBLIM1 DOK3 PRELID1 AC245052.1
AC005280.1 GABRB1 SMIM32 HAND1 MORN1 FEM1A CLASRP CA4 ENSG00000253549 HAGLR ERF TRPC3 TRIM38 ENSG00000278404 ENSG00000111671 ZC2HC1C LINC01381 AKAP6 CD33 RASGEF1B ZNF775 TMEM109-DT SNRNP40 ECPAS ZNF692-DT
TOX-DT GPX8 BMP5 AC022509.3 CNIH4 PML TSPAN12 NELFE ENSG00000248668 SERPINA11 VEGFB POLR2E FOXG1 Z92544.2 LRP1B HSF2BP ENSG00000231566 TMEM167B-DT MIR181D DGKA MIR4458HG MAN1A1 TMEM248 ACVR1B RHOD
LINC00664 AC083843.2 P4HA1 AC004908.2 ETS2 PIGL PCNX4 AC092295.1 ARHGEF18 ENSG00000262294 C1orf174 LXN NUP62CL AC130710.1 LINC00964 B4GALT4 RBBP8 ZNF776 TRIM6-TRIM34 SERPINB1 HECTD1 AL137798.1 AC068418.1 GNPTG DENND5B
GLIPR1L2 ENSG00000260420 ENSG00000277764 CRTC3 ENSG00000258633 GPR141 EIF2B2 ABCA15P OTOP1P1 ENSG00000213087 ENSG00000272195 APRG1 UTF1 SHANK1 NDUFB3 ENSG00000224097 LOC105373346 WASH3P AL022157.1 TMEM187 LSM12 ADAM11 SEZ6 CFAP53 ENSG00000234571
DLL4 ZNF296 SYCP2 ENSG00000267001 CORO6 UBA1 OGFOD3 EXOSC4 NAALADL2 BTN2A1 CCDC166 HOXC10 BHLHE40 ZNF396 TIMM44 ENSG00000224256 ENSG00000177738 GC TSPEAR NNMT ENSG00000237021 GALNT9 SLC1A2-AS2 PEX1 CST11
SEC22A CDIPT C4BPB HOXD1 HELB ENSG00000277460 SRPRB PTPRD-DT WASHC2FP COA6-AS1 AC008659.1 IPO7 ZNF281 AL645939.4 CHRNB1 B4GALT6 GNAO1 ZBTB12 CHRND PSEN2 RPA2 ENSG00000203706 LAPTM4B CHRNA7 ENSG00000272734
CD74 AGRN STRA6 INSL3 PCBP1-AS1 METTL2A EIF2B4 ZFP91 FOS CD6 STXBP6 RBM47 CYP26C1 PSME4 ENSG00000264668 ENSG00000230155 ANKS1A GALNT15 H6PD KLHL29 AC104389.5 TMEM53 FZD5 GAS2L1P2 TTC7B
RPL21P129 ENSG00000230337 ENSG00000275834 LRP6 AKIP1 MIER2 SEC61A2 LOC101927495 NSMCE2 LUC7L2 HDAC11-AS1 PKNOX2 ENSG00000236021 MRPS28 SLTM SNAP47 ENSG00000248161 ARMH4 CCDC43 CSRP1 ZNF74 LINC01260 CCDC6 KMT5B CRYGD
SSR4 ZIM2 SLC35D1 CCDC77 ENSG00000231856 ENSG00000270177 RND3 ERLEC1 SMS WASL-DT ZNF292 SP7 MAGEB2 AL356488.2 NPEPPSP1 ENSG00000234336 INHBA ZCWPW2 LRRC40 ZNF280B ZDHHC3 INSIG1 MHENCR AC134682.1 TFRC
URGCP ZNF544 DRC2 GHDC AMMECR1L KLHL27 MRPL35 POLR2H AP003068.1 TIGIT EMC1 ENSG00000248456 GPS2 ENSG00000270702 ZNF790-AS1 LINC01572 MEI1 LINC01788 IGHJ3P NKD1 ENSG00000233639 AC011899.3 ASCC1 ENSG00000224093 OLFM2
SRSF10 ENSG00000255949 MMAB MT2A OIP5-AS1 SAMD14 METTL8 ZNF528 PELP1-DT EPGN CDH20 RPAP1 AP001363.2 PDS5A SEC24A RPL37 GFAP SCUBE1 KBTBD11-OT1 PCDHAC2 MRPL24 EEIG2 DDX3X AXIN1 MIR1229
SLC2A1-DT PUS10 INHBE DRC12 FLNC SUV39H1 CNTFR ENSG00000165121 GLRA1 FOXO4 JDP2 RHEBL1 AC008738.7 SOX7 IL6-AS1 SDCBP ZNF747 SAMD5 RBM43 SQLE-DT DDX59-AS1 NEU4 SOSTDC1 STXBP5L AC102953.2
AL358613.2 SNORD42B AC064807.3 ANO2 BLOC1S3 NASP TENT4B UBXN8 NECAB3 GPR84 INCA1 ENSG00000253477 B3GALT5 ENSG00000276678 SMARCA2 RAB3IL1 SLC4A5 ENSG00000213160 RNU6-1026P YES1 BMPR1A VTI1B SH2B3 PSMC2 MBD6
IL1R1 BTF3L4 ENSG00000241456 ACTL6A SNN TAF9B TGFBR3L IPO4 CITED2 IQSEC3 CELF6 SUPT16H ENSG00000228404 PGBD1 ENSG00000233836 AC087500.2 ZNF107 TTC9C AC087752.3 PSMC5 FXYD2 ENSG00000230310 CFAP58 ENSG00000158747 ZFYVE28
DDX41 RB1 TFAP2E LOC124902769 TDRP ODAD1 C10orf88 ENSG00000267436 RALGPS2 LRRC56 TRMT10B SNRNP25 EPHB3 LINC02572 ZNF641 PKD2L2 TSNAX-DT ANGEL1 LRATD1 SLC38A6 DCTN6 KIF11 HILPDA-AS1 ENSG00000255581 MMACHC
ENSG00000004866 ANKRD13D LAD1 MAP3K5 OTULIN-DT PTPRA ZNF135 CIMAP3 TXNDC11 PARD3 HEXB CUL4A PIEZO2 ANKRD13B THAP8 ACSM2A SLC39A7 IGKJ1 MIR1226 APH1B ABHD5 ENSG00000238225 MIR4513 ENSG00000281420 ENSG00000224334
ENSG00000241990 ENSG00000266673 ENSG00000197582 PDIA2 SCG3 LOC105379327 KCNN1 TBXAS1 CCDC7 SEMA4F RNU6-230P HORMAD2 MIPEPP3 TRIT1 RNF32-DT ITGA3 PIK3R6 NUBP1 AGR2 TNFRSF11A AC009065.3 NLRX1 LINC00606 MLXIP AC021594.2
FNDC1-AS1 RABGEF1 LINC01840 ARHGAP42-AS1 ELK1 TMEM123 TLR7

Factor: TAF1 (TATA-box binding protein associated factor 1)
